# FEZF1 (FEZ family zinc finger 1)

Organism: Homo sapiens
Source: ChEA3 tissue library, colon
Content: genes co-expressed with the factor in samples of this tissue

Co-expressed genes (300):
BRDTP1, PIWIL1, RP11-208G20.2, MACC1, TAAR3P, DRD1, FUT1, HMGB1P22, GRIN2D, AC107081.1, RP11-425D10.1, KLRG2, EVPL, MEGF6, RP11-57A19.6, GS1-124K5.7, RP11-296I10.5, RP11-466P24.5, RP11-463M16.5, RP11-445P17.6, JPH1, CYB5B, RP1-138B7.4, IQGAP3, RP11-460N20.3,
AC005086.1, BRCA1, RP11-46I1.2, MLXIPL, RHBDL1, NPHP4, CTC-308K20.4, RPP40P2, RP11-129O7.2, PHGDH, TRIM7, MOCOS, LAGE3P1, ARHGEF19, PALM3, AARS1, CTD-2542C24.9, RPS2, IQANK1, PTCHD3P3, PLK5, PLEKHH3, SRSF6, PDF, EML2,
DNAAF11, ACP4, OTX1, FBXL16, CELSR3, FIGNL1, PLEKHG5, DRC4, ARHGAP39, RPS21, CDCA7, SMC1B, DVL1, MSI2, CCNP, CPNE7, CDT1, CMTR2, CADPS, B4GALNT1, BOP1, LARGE2, LINC03040, KHDC1L, LONP1,
GTSF1, GPT2, PTH2, CSAG2, ISYNA1, DDX11, CTD-2318O12.1, RECQL4, SHOX2, RHPN1, FRMD5, CGB2, ACTR5, ANKRD19P, KCNH3, LMX1B, CCNO, TONSL, FASN, GBX1, NKX2-8, LHX2, IRX4, TNNT1, CSAG3,
RPS29P28, RP11-366N18.2, TXNL1P1, MAPT, RPS20, ADGRL1, DNAJA3, SLC22A31, SF3B3, PRAME, M1AP, PRRT4, ATAD3B, ATAD3A, SYT3, CTB-51E13.1, DKK1, BUD23, RPL12P49, RP11-324F21.1, AC093826.1, RP13-766D20.1, TMEM151A, RP11-551L14.7, ZIC2,
PYCR1, GSTM3P1, MAGEB2, RCC2, RPL8, TIMELESS, GPAT2, CRLF1, SPIN3, TOP1MT, GABRD, RP11-225B17.1, SLC4A2, FBXO41, FSD1, RP11-242D8.3, NOC2L, POLE, SHISA8, AC006026.12, BRCA2, PAX2, PPP2R2C, ATP4A, RBL1,
SLC52A2, FAAHP1, GTPBP10, ESPL1, DMKN, TAF9P3, CH507-154B10.3, LARS1, MARS1, GABRQ, EME1, GTF2IRD1, RASGEF1A, CCDC63, CNTNAP2, MCM7, RP11-382A18.3, ITGB8, AC009977.1, RP11-417B4.3, HOXC9, WDR90, TXNL4A, NKX6-1, DSN1,
CBX3, INTS7, SYT7, RTBDN, EXOSC2, NMU, SHMT2, GCN1, RTN4RL2, GRPEL2, NKD2, CENPH, PUF60, PRR23D1, KIFC1, ETV4, DNAAF3, AC011290.5, PRR23D2, PWWP3B, XPOT, AP3M2, HAGHL, ICAM5, CHD5,
FOXC1, RPRD1A, IGF2BP3, NUP107, TMPO, LAPTM4B, RAC3, LMTK3, MSLNL, RP11-114H23.3, SCRIB, AC131263.1, SOX4, C18orf54, ARL14EPL, PSPH, CDH3, CCT3, WRAP73, NPLOC4, GTF2H3, AC008759.1, SNRPCP13, LSM8, KICS2,
RPL7, CTU2, SUMO2P19, AP1S3, EIF2S2, CTB-60B18.23, NCAPG2, TP73, TNNI3, TEDC2, SACK1H, RAB36, HGS, PARD6G, RP4-581O6.1, H3C3, DCAF13, RPL7A, TPST2P1, CCNF, PLEKHN1, CBX2, EZH2, TLX3, AMH,
RP11-427G18.1, WWC1, RAN, MEIOSIN, PLPP2, FRG1EP, RNASEH2A, OTUB2, AC009274.6, TRIM28, CHAF1A, PAXIP1, CIT, RP11-241J12.1, GTPBP3, EVX1, PLAC8L1, BTNL9, STAG2, KHSRPP1, DIRAS1, THOC2, CILP2, NSUN5, KLHL17,
ASIC1, POLR1A, MRPS23, SRSF9, ATP7B, INTS8, DSC3, MAGEA2, DEFB133, TGIF1, MAFG, PLEKHG4, NUP85, RP1-85D24.1, RP11-535E8.2, FANCG, PITX3, AC073476.1, RP11-5P18.11, KREMEN2, HACD3, CCT2, SLC7A1, TAFA3, PNPLA5
